Transcription factor: MYC (MYC proto-oncogene, bHLH transcription factor) (part 5 of 5)
Species: Homo sapiens
Database: TFLink, small- and large-scale evidence

Targets, continued:
CPVL, SLC9D1, SACK1G, PUDP, H3-7, THSD1, WFDC13, ZCWPW1, TOP3A, COPS7B, IFNAR2, SNPH, POU5F2, RITA1, SEC16B, RP9, ZNF804B, BLVRB, SMPD3, ARL5C, SLC39A11, COMT, P2RY8, PRMT1, MYL9,
ARMCX1, GCHFR, PLEK, ACADSB, ITGA11, RDH13, PGLYRP2, INSIG1, CCDC152, PLPP5, NUDT4B, HPGDS, F7, ANKRD13A, MDFIC, KLHDC10, CDC50B, CREB3L1, PABPC5, HEG1, DDX21, SH2D7, LRRC27, H1-3, CUL1,
EIF5A, ALOXE3, GNPAT, TGFBR2, RPS6KA3, SLC25A23, TEN1, NBPF11, CPEB2, ANAPC16, LSAMP, PITX3, TXNDC15, NLRC5, OCM, NDUFAF2, MTOR, EXOSC9, H2BC18, BBS5, GNRH2, CTU1, PRKAG1, CCNE1, SNRPA1,
GPN1, C2CD3, PLD3, IL7, PHB2, SERPINA9, TMEM126A, TFAP2C, CIMIP2C, MTURN, PRICKLE3, NELL2, EIF5, C1QTNF5, MRPL9, CMA1, BIRC5, MED15, LRRC31, SIX5, CAMKMT, SWSAP1, CMBL, ASAH2B, MT1A,
ZSCAN23, B4GALNT1, IGKV1-6, TPSG1, INIP, KRTAP19-4, PLXNA1, RWDD2A, SARDH, TJP2, CNIH2, ARFGEF3, ADH5, HTR3D, INTS6L, PSMD8, RAP1GDS1, SGMS2, PRELID1, MARCHF7, GPR171, CHKB, PRKRA, PARL, LLGL2,
SLC16A2, H2AC11, ACER2, SLC28A1, MGST3, USP18, RAD54L, ZSCAN5A, BORCS5, RABIF, NRBP1, VEZT, TTBK2, CYB5A, TRBJ2-5, TRIM47, POLR1D, FLVCR2, ANAPC4, LMBRD1, TMEM53, CST2, NXT1, JAKMIP2, GET4,
RABGEF1, KRTAP9-9, PDLIM3, ARHGAP29, UST, SIGLEC5, CCSAP, REXO5, NR2C1, ZNF644, RHBDF1, SLC19A2, ARPIN-AP3S2, RIBC1, DKK1, BCO2, RNF113A, TGFBR3, SH3BP5, ILDR2, PCDHA11, BCL6, SCGB1C2, B4GALT4, CALY,
DRP2, HAMP, PLEKHN1, LRRC75B, NDNF, SOX6, FAM76B, MTARC1, SLC38A4, PLK1, IGFL3, SURF1, SPACA5, UROC1, KRT6A, RNASE13, RAPGEF3, FAM222B, HK1, ARHGEF12, CACNG2, PFN1, TRIM2, RPRD1A, GANC,
CATSPERG, SLC39A7, PRDM1, MMP8, ARHGEF28, UBA7, KLF6, PPP4C, SELENBP1, KAT6A, SUPT3H, RBSN, DCTN3, SLC1A7, LCE3E, SETD9, CBFA2T3, EFNA3, AFTPH, ZNF596, TOR4A, PLCXD3, KPLCE, BIN2, UCP1,
YWHAQ, SHD, SURF2, HSPA1A, TMEM47, KYAT1, TMPRSS5, NTN1, FBXO46, IGHJ6, RNF39, ZNF57, HMCN2, NPHP4, ONECUT3, HM13, RNASE8, LGALS1, ANKRD18B, EMG1, ELP4, CIMIP2A, NAA38, SHARPIN, COQ2,
CLSPN, MISFA, DYNC1LI2, LRP5L, PSMD11, TIGAR, SEC22A, PFAS, C19orf67, SIRPD, HNRNPD, ZNF182, PLEKHA6, BPIFA3, NFXL1, MRPS30, GORASP2, LMOD1, ALAS1, USP17L23, NAF1, GRPR, KCNJ9, IGLV3-32, TMBIM1,
BAAT, CFAP69, XRRA1, PDCD1, AGBL2, CCDC159, HSCB, TRAIP, FIBCD1, RAD18, PTPA, CCAR2, LDLRAD3, CDIP1, KLRG2, SLC25A19, MIEF1, DTNB, MAT2A, CCDC157, PTCD2, DLX2, SLC7A6, ARPC5, OR13F1,
SLC30A10, MID2, IFT20, NT5C1B, COPG2, TMEM150C, EIF5B, SLC13A4, ECEL1, ADTRP, CPLANE2, SPOCK2, HPSE2, GLB1L2, ZDHHC6, P3H2, COL13A1, LSM5, AIDA, CYFIP2, PAQR8, IDNK, SERAC1, TNFSF15, SPATA18,
GTPBP6, VPS52, IPO5, GPR153, MYOM1, TLR2, PRDM4, TBC1D10B, CORT, GFPT1, ADCY5, PTGR1, FCN2, NR1H2, MLF2, ERGIC3, CNKSR1, PRR36, AGBL1, SDS, ORAI1, ITSN2, ADGRE1, EGR2, ZNF572,
TOMM70, SEZ6L, ARL2BP, MGME1, PSMA8, SLC22A3, RPL17-C18orf32, CNTD1, RNASEH1, SPC24, UMAD1, DCAF17, TBX4, CTC1, MARCHF1, APC2, SLITRK1, ADGRB2, MRPL57, LACC1, SNX8, GCA, S100A1, GRAP2, CACUL1,
ALAD, XKR6, PDHX, MRTO4, C9orf43, EPB41L2, UBP1, C3orf86P, DNAJC5, NDUFA7, TMEM106C, USP49, LRRC75A, LELP1, SSH1, KLHL24, PLXND1, AP2M1, FAXDC2, FAM186B, RALGPS2, TARS3, HMOX1, B4GALT6, HES7,
C11orf98, BHLHE40, TULP1, LACTB2, ATP5F1D, ZNF75A, NEK10, AP3S1, TRIM69, CASK, SLC52A3, SPRED1, APELA, NFKB1, HPS4, KCNMA1, CHP2, WASL, AQP5, GPR180, NDFIP1, CHD5, C4orf36, CCDC91, TSACC,
DOCK3, BHLHE23, ACOT7, STPG4, IQCH, KLHDC8A, BCAN, TRAM1, GET1, BRMS1L, ZMYND19, DLX4, TM7SF2, ETS2, NICN1, N4BP3, SSX1, GARIN5B, PHEX, ZBTB40, SEPTIN10, NPW, RNASEL, UCP3, GFM2,
ELF4, KIAA0319L, CPA6, RBBP5, DOK3, SNF8, TMEM190, PAICS, VPS26A, ZNF7, HS3ST1, DPYSL4, MGAT3, POLR3B, CCR1, BMX, RIC1, CDK13, SYT3, CENPH, RINT1, CLIP4, TTBK1, KATNAL2, MZF1,
KIF2A, SNTA1, COL4A5, VEPH1, ZNF404, TCIRG1, MSRA, LRRC66, LRRTM2, IL24, PBX3, MARCHF10, SLC35F1, ELL3, ZNF551, TBX2, CLPSL2, KCNQ3, CARM1, EXOSC8, DCAF10, RCBTB2, CFAP46, LTBP4, DHX29,
SYT13, MRGPRF, NAP1L3, WTAP, RILPL2, CYB5D1, TMEM268, EXOC5, UBE2Q2, ZC3H11D, CRH, CDC5L, CAPZA1, KCND2, OGG1, ZNF473, ZBED8L, NGB, CXCR3, GID8, VPS50, SLC22A23, GPR45, ATG2A, APOBEC3D,
DHRSX, USP16, PRAM1, PLBD1, DRC4, OTOP3, TCF3, SUMO2, CDHR3, EIF3A, PRSS50, MAP3K13, PAEP, CADM3, ALPG, ZFPM2, CLMP, VAT1L, GLIPR1, ASRGL1, H3C15, SPATC1L, MASTL, PDSS1, APBA3,
DEPDC5, C16orf54, DHPS, OR51A7, DOHH, PIK3AP1, RNF144B, CACNG6, APBB1, RHOD, NT5DC4, CNTN3, MTA1, SEC24A, ING2, ATF7-NPFF, PADI1, MRPL4, SRRT, TRAM1L1, ETAA1, EFCAB12, NOL9, SLC24A4, PROK2,
DLX6, TGFA, JSRP1, SLC18A3, BAG2, AFF4, ZNF117, NLK, NCOR2, TAGLN2, TMEM200C, PRSS41, HMGXB4, WDR12, YBX3, EXO1, TRAFD1, ENPP2, PPP1R8, LYAR, CABCOCO1, MMP15, IKZF4, ZNF518A, ANKRD27,
NGDN, CENPBD1P, OTUD5, RBM38, PLCL2, SP110, MAP3K10, HDGFL1, SMIM10L1, SYCE3, PTEN, NUDT14, KIAA1958, VPS13D, QPRT, NDUFA1, MINK1, ZNF606, CUEDC1, PDCD7, TRAV22, ZNF93, MAP3K6, ZIC2, TINF2,
MAN2C1, BMP6, ANGPT1, SNRNP200, ZNF692, PCED1B, CLDN9, NRM, GAL3ST4, ERCC3, RNF32, SEMA3B, TMEM209, TMEM165, SC5D, AP1AR, SLCO5A1, TRIM50, AARS1, HCRTR1, BICRAL, MAGEB17, BEST1, KLC1, CYBRD1,
CPN1, GUK1, PLEKHA5, HTATSF1, WAPL, RAB3A, SLC7A14, GDI1, CA5B, ASCL4, AKAP7, SKOR2, KCNJ16, PANX2, EGLN2, JAG1, RCAN1, BCAR1, MCHR1, FBXL8, CA3, PUM3, ZMYM4, RPS6KA1, ZNF140,
AKAP6, SLC12A5, COMMD10, PHF20L1, ARHGEF17, UQCRHL, CENPU, DYRK2, ANKRD36C, STON2, BRPF1, INSR, ZNF688, TMEM147, TRIB3, SYT8, ABCB8, ST8SIA3, SAAL1, THAP9, SLC29A2, CRYGA, PPP2R3C, ZMYM1, ZUP1,
CCN4, TGOLN2, PRR7, NDUFS5, GSPT2, OSGEP, WFS1, GLB1, CTSB, CHST8, PLSCR3, SAMD9L, KCNMB3, UHMK1, CUTA, KLHL38, TOB2, CREB3L4, HNMT, PDSS2, FSTL4, TMED2, FAM3D, CAMSAP1, GSTCD,
NGF, ZFYVE1, HJV, MCCC2, MPST, PCCB, GC, GALK2, WFDC3, SCX, MT-CO1, UPK3BL1, ZNF507, UBC, RTCB, LRRC56, CHML, IQCB1, CELA2B, BAP1, NTNG2, EMILIN2, IRF2BPL, APBA2, CWF19L1,
PET100, MKI67, DPYSL3, PARPBP, CLDN14, SNX20, MED24, BARX1, RBM4, GJC2, C3orf52, TRAF7, CTAGE1, HLF, LGALS2, PATJ, PDGFB, HACD1, CALML3, PXYLP1, OR5AU1, ELOVL2, FOXF2, RPS15, DAPL1,
SH2B1, GJD3, PSG1, ENOX1, RAB9A, DYNLL1, NMUR2, DHFR, KLHL13, SPI1, DPCD, PLA2G4D, TMUB2, DDR1, PLA2G3, RPS24, FBN1, HTR1B, DCAF8L1, TMEM237, SLC25A26, TRAJ57, SLC38A12, HOXD11, GRK5,
VIM, CEP131, SP2, INHBE, B4GALT3, LONRF1, USP26, SEMA4C, TBL1X, ABCG2, COL10A1, ARPIN, CLEC2B, FER1L5, C1orf35, SCRT1, NPRL2, MTERF1, FBH1, HES4, C9orf152, CRBN, TBKBP1, MEIS1, NDFIP2,
ANGEL2, PPP2CA, ADGRL1, GSG1L2, SACK1B, SYT2, KCTD9, MCM8, METRN, MICALL2, GOLGA5, RBBP9, TVP23C, LENEP, SLC22A31, ITIH4, MEAK7, GALNT18, SRA1, ATP6AP1, ZNF620, PEPD, FREM3, KREMEN1, CAND1,
EPHB3, ADPGK, ANKRD20A4P, ANKAR, TNS4, THRB, KRT23, SF3B5, NDC80, PIERCE1, CABYR, ZBTB49, ZWINT, ERAL1, PSMB4, BMI1, SEL1L2, OS9, CCDC188, ZNF333, C8orf48, PSMA5, AP1G2, SIK2, MAMLD1,
TMEM115, ZSWIM3, UBE2D3, METTL6, MINAR1, GAS2L1, B3GALT4, OR9A4, SHB, TGM2, ZNF230, ESR1, TMEM178B, INCENP, WNK1, ILRUN, IFI6, GNL2, CHKB-CPT1B, GFOD1, PDCD4, WNT3A, ADGRD2, TPO, CCDC71L,
STRC, DLEC1, RAB43, CENPC, ZFC3H1, PNMA8A, IGHV3-20, PDE6A, RNASE9, GINS2, ZNF287, C16orf86, KIAA1143, ZNF300, TRGV10, GRID2, PAK2, DEUP1, RAB27A, FHDC1, FCHSD2, HSPBAP1, RNF215, KIF7, PADI2,
TTC9B, TRAJ22, FES, COQ9, MGAM, SERPINA6, FBXO15, TIMM50, SMIM39, RPL37, P2RX1, ZNF534, ADAMTSL2, CAMK4, MRPL54, RTL8B, MEIOC, KCNMB2, IL17RE, LYPLA1, EEIG2, UNC13B, RHBDD1, LAMA3, TSPAN16,
C1S, SPOCK1, TMEM26, LYSMD4, CRYBG1, PCARE, EPG5, DCAKD, SLC30A7, DUSP19, COASY, SLC38A3, DENND3, LDHD, IGSF8, ZNF777, MPDU1, MARK1, OR6V1, CFAP96, COQ4, RXFP3, ZNF763, NDUFAF7, INO80C,
TRIM6-TRIM34, MGAT4A, RSKR, OR52K1, COL9A1, MED30, FAAP24, EHHADH, IGLL1, ZNF222, BTD, HAND2, PNN, PLPP3, CCNT1, RBM42, CFAP70, AVPI1, TYK2, DUSP10, PIGH, LHX6, PRDM16, TGM5, ST6GALNAC3,
RCAN2, ZNF14, PALD1, TMEM62, ZNF649, CDC34, ADAM19, DOCK8, MZT1, AZGP1, FAM120C, ERICH5, GDPGP1, UBALD2, ANAPC2, CCPG1, TMEM59L, FAM114A1, PLEKHG4B, GAS2L3, CHRNA2, TBC1D15, POMZP3, ST14, TMEM191C,
ZHX3, EMC10, SCGB2A2, BUB1B, SEZ6, ABCE1, JCAD, ZYG11A, LRP1B, PCDHGB1, CRHBP, PLEKHG4, PPID, SLC22A11, PTCHD1, PLOD2, ERN1, NUDT13, SLFN5, ANAPC7, TLX1, COG7, SLC12A6, TUBB1, SFRP5,
SYT5, PDIK1L, MSH2, UPK1B, SLC16A14, TRAF3IP2, NACA, CES4A, PGAP2, APMAP, APOBEC2, PSME4, LYPD6B, RBBP6, ARID4B, AMBRA1, CCDC83, DHCR7, PCBP4, JUND, PNOC, ZDHHC8, OTUB1, RNF10, DHX16,
PPM1K, DRAM1, MRPL13, BAG3, CTBS, GPHA2, CCL28, SMKR1, TMED4, ALG3, SRFBP1, CNOT6, INPP4B, ST6GALNAC1, CWC22, HTRA3, ECE2, SYNRG, WDR17, FIP1L1, FADD, SNX2, OR7A5, ORMDL1, OAS3,
C12orf57, UNC93B1, NPPB, TMEM256, NSMCE4A, NPEPPS, CXCL17, MORC1, GAL3ST2, YY1AP1, RREB1, SGSM2, MB, LRMDA, ACCS, ATOH7, KLF5, GALM, RNF185, CLU, PLEKHB2, HSPB6, NPDC1, ADRB3, ALDH1A3,
DAOA, WASF3, MAS1, NUDT8, BCL11A, RAB4A, ICAM1, CLIC3, ANGPTL7, DIRAS3, TPRN, MRPL45, ATXN7L3B, TMA16, SSTR3, NKD2, KRTAP5-10, DLG3, ANKRD12, LCN9, COL4A1, FOSL1, TCFL5, CCDC40, ARHGAP15,
C1QTNF12, SLC25A20, LUC7L, MID1, SERPINE2, ASXL2, JAM2, C1QL4, LAT, AOC3, ABI3, BBC3, GYPE, FBXO30, TXNDC9, DQX1, CLCA2, ITPKC, TSR1, HAUS3, PHYH, WDHD1, FAM53B, OAZ1, DNAJC4,
WFDC5, WARS1, CEMIP2, SOCS4, TRAJ39, IGLJ1, TMEM127, CETN3, SFT2D3, CCDC134, RERE, TCF7L1, DUOX1, CMKLR1, SP5, C1orf162, SPDYA, EGR3, EEF2K, HNRNPA2B1, GALNT7, RSAD2, STK10, MOSPD1, SNCAIP,
ZNF385C, CHCHD3, AGER, RFWD3, RNASE12, ABHD15, CNEP1R1, HNF4G, CDPF1, HOOK2, TAF7, STEAP2, PPFIA1, ALG10, SREK1IP1, PAAT, BECN2, E2F1, HDAC3, S100A10, CYTH2, DSP, TIMP2, DPY19L1, CSRP2,
ELMOD1, ARHGAP10, COXFA4L2, CD1D, NSG1, KRI1, IFI16, ZNF623, BAX, CLDN18, ADRA1B, IKZF2, DNAJA2, KIDINS220, NKAPD1, WSB2, ARMH3, COMMD2, RHCE, ARL1, STAT2, ZNF480, SLAMF1, RBBP8NL, ATP6V1E1,
CRLF2, ZNF165, KLHL32, KIAA1614, MIGA1, VAV1, HS1BP3, USP21, ZEB2, INPP5F, SLFN11, ARSJ, SNTB2, GALK1, SERPINI2, CSTPP1, NINJ1, JADE3, ALKBH4, FDXACB1, ENG, CFAP298, TSLP, TEX12, SCN2A,
TWF2, FAM135B, AKAP11, CACNA1E, ATF1, CCDC190, ZNF664, ZFAND2A, DENND2A, NPIPB2, ATP6V1F, NLRP11, FKBP2, PPP3R2, ZNF675, VAT1, SLITRK5, CFB, CFAP418, ZNF135, CPEB3, MPZL3, SOWAHD, PEA15, ZNF132,
RASGRF2, DCP1B, ANKRD9, CC2D1B, SYNGR2, MS4A8, HSF1, LAPTM4A, DUSP23, VPS41, RHOV, TAX1BP1, SECISBP2L, CLDN5, SLC14A2, POLR1H, ATF5, NCAM1, CATIP, CHRAC1, MAGEA12, SPHK2, ATP6V0E2, SLC1A3, PRSS48,
ETV3, MAST2, NBDY, C10orf62, ZNF723, NSMAF, FOXB1, PCDHA8, EXTL3, ZNF563, SPRY2, ANXA9, POLR1B, CLEC6A, WDR97, ZNF81, FCRLA, ARF4, PLIN1, GNAZ, ANGPTL6, C19orf44, ALKBH6, IGLJ2, NT5DC1,
IGKV1D-8, GPR155, GZF1, PPDPF, KIF18A, ZFP36L1, GPSM1, ATP6V0D2, LCP1, MMP23B, ATF6B, C4BPB, ARF5, IFI44, SH2D6, PSD2, IGHJ2, PHF19, NT5C2, GPR31, LY6G5C, SLC6A16, ANKRD45, ADAMTS6, CORO2A,
HAUS7, TNFRSF13B, SYNE4, ATG101, DCUN1D5, MTF1, KLRD1, DMAC2L, ANAPC11, KDM3A, PDGFC, NAIF1, ZNF41, TUBB8, PRMT9, NOL7, TRAJ11, SYCP3, DPY30, BARHL1, STK17B, RAG2, TMEM176B, ALG1L1P, BAG1,
ALYREF, SLC27A2, CCDC39, OR4F15, DNAH14, ZNF611, CKAP2, MDK, ZBTB12, PEX26, DPM1, TRIL, IDE, STAT5A, FZD3, ZNF311, WDR18, PMPCB, TMEM105, PDGFA, TMEM266, PPIL6, CEND1, MTX3, FAM193B,
TZMP1, CADM1, HCAR1, CT83, SFXN1, CHTOP, LURAP1L, DIPK2A, MSI1, C4orf54, CARD14, TRIM55, GOLGA8R, OR2H1, SNX32, TICAM1, AP5Z1, NEFL, LIG4, IL10, SPINK5, CNGA3, FAM43A, ANGPT4, RBM3,
CCR2, SPPL2A, POLD4, PLA2G2E, SIRAL1, ENTPD5, IYD, ABHD8, PTK2B, ZNF567, ARHGAP45, GTF2E2, SNRPD3, PKD2L2, FCRL2, RGP1, RNF114, SAMD5, PCMTD2, CEP55, NFRKB, NIPAL2, SCN5A, PCSK9, GAL,
ZNF622, CARD6, RIPK3, TECRL, AGPAT2, PGM1, PARG, MTA2, SAMHD1, STPG3, TSTD1, SRSF6, CSRP1, ATP5MC2, DYNC1LI1, MMP20, SLC4A8, IL25, SPATA13, TIGD6, RYR3, PPP2R2B, ZBTB8B, NPTX2, ZNF679,
TCEAL8, MLKL, FUT2, POGLUT2, SIDT1, POLR2J3, ZHX1, NAA20, FOXC2, ZNF577, HECTD3, IGLV3-27, CCDC187, PGLYRP3, SLC35E4, SLC35E2A, STX2, UBN2, BRD3OS, GRIN2B, AMPD3, ZNF320, TTF1, TMEM210, CCER1,
ROMO1, FOXN1, PRPF4, DGCR2, TNFAIP3, TSNAX, RPS5, GTF3A, N4BP2, RGS10, C1RL, DAZL, SVOPL, IGSF10, PSD3, ARNT, UBE2S, MN1, MDP1, JPT1, GFER, MYCBPAP, ATP6V1G2-DDX39B, PLD6, LGI3,
HNF1B, PAK4, TRBJ2-2, PPAN, DSTYK, KCNJ13, KCTD14, SPTSSA, YES1, ATP6V0C, WBP11, GTF2H2C, LCN2, SPRR4, CTU2, ATXN2L, WWC1, FEM1C, ACMSD, SEMA7A, PUM2, DZIP1, ATXN7L2, B4GAT1, ASAP1,
NDRG2, CENPN, LTV1, RPL13, FBXO44, PIBF1, ENKD1, TMEM256-PLSCR3, MAN2A1, RPF1, CIAO3, FOXH1, ZMAT5, NECTIN3, TEAD4, SLC10A5, MLF1, KDM5A, WASHC2C, SLCO1C1, MAP7D2, CASS4, IGLV2-8, LRP2BP, PSG7,
TASP1, MUC15, DUT, NDUFA13, CDH17, GALNT14, SPC25, MBD3L1, CACNB3, ITPR2, PCDHGB2, DACT2, CCDC198, BIRC6, VPS26C, ZC3H18, GARIN4, SLC25A17, SFTPB, CANT1, SMC2, UBE2F, MPP4, INHA, TMEM167A,
PTPN3, OR5K1, PLXDC2, UBE2M, ARFIP2, GLS2, PARP15, PABPC4, FKRP, EBF3, SNRPN, LIPM, NR4A2, BEST4, PIK3CA, FAM204A, FGF14, AJAP1, MYL6, TBXT, CMTR2, XRN1, COL28A1, NECTIN2, RAB7B,
LPCAT2, NPC2, HDGFL2, KISS1R, SLA, FOXP4, DHRS11, C1orf54, BCL6B, RELT, HDHD5, NEMF, NSMF, POLE4, CLPP, CEP295, PRLR, GPANK1, DYNLT3, RAB15, RGS7BP, TMEM170B, CTSC, PRM2, CLK2,
IL17B, PCSK4, CCK, CDC42EP3, ADGRL4, GNG2, LCN10, PRDM13, B4GALNT4, LIPA, NCOA5, CLDN3, SLC19A4P, ZNF10, DNAH9, THEM6, ZNF709, EIF2AK1, FCGRT, SDF2L1, HSD17B7, DLL1, ZNF681, TYMP, MLH3,
CEP112, WAC, CDH1, PALM2AKAP2, C2orf72, ZNF474, COPRS, KHSRP, TUBB2B, XRCC2, RNF11, LY6E, ATP5MK, TREM1, EFHC2, B4GALT1, DOCK5, SERTAD4, APOBEC3C, NIF3L1, PHLPP1, SETD5, TERF2IP, DNAJB12, PITPNM2,
SLC25A2, SAMD14, THNSL1, GNAT2, GNPTAB, CFAP299, PGRMC2, PAGE2B, STIL, ZNF594, COL5A3, LBHD2, TBX15, PEX12, COPS8, RBMX, SNX33, CSF3, RRAGB, CARNS1, MRPS28, RAB7A, TIMM44, PEAK3, HELLS,
OR2M4, LMAN2, COL17A1, S1PR1, NR2E1, CTXND1, SLC28A2, OR5M11, RHBDL1, QARS1, ABCC5, TMEM63B, TPM2, NLRP2, TBC1D13, ENDOU, ATG4C, ALX3, LARP4, SDHAF3, TRIM35, GIMAP1, SEPHS1, IGSF11, SOD1,
C1orf216, UVSSA, PPIF, HTRA2, USH2A, RBP7, TMEM144, ANKH, UQCC2, VCP, ATP5F1E, STRIP1, ERMAP, PRPF40B, TAF1D, TACSTD2, TTC39C, S100A9, TRIM27, AUNIP, MPV17L, OTULINL, INPP4A, SCARB1, ESAM,
CSMD1, AVPR2, CSRNP1, RMP64, ITGB7, GBP6, RBM27, SEPTIN5, ANKRD1, GPR83, MYH15, SLC38A7, KLHDC7B, FEM1A, NRP1, RAMP2, C19orf73, OTOF, CALHM6, LONRF2, CREB3L2, RPAP3, HOXA10, SNAP29, DPYD,
CGB1, KRT7, SRBD1, CHL1, GJC1, SUZ12, CC2D2B, ZNF154, CCDC120, ZKSCAN4, KCNK4, MYPN, PARP10, CAP1, PDCD6IP, RPS7, CNPY4, ANKRD36B, CD276, PDE6G, RIMBP2, KRTAP17-1, NSMCE1, DNMT3B, BTBD18,
RNF152, HMGN2, GPR82, BDKRB2, SLC16A7, PRR16, IGKV2D-40, ALG2, ERCC6L2, FICD, HAS3, BTBD7, DNASE2, CCDC107, ZNF141, FARP2, SLC15A3, ANKRD13B, ENTPD1, PRRC2B, ERMP1, TSHB, CREBL2, CA1, INVS,
LONP1, CLSTN1, EXTL1, EDDM3A, YTHDF1, PPP1R3F, SFRP2, STX18, P2RY1, NUP42, IFIT1, SNTG2, BPNT2, NPFFR1, JDP2, ATXN1L, BRICD5, H2AC7, SAPCD2, CNTRL, ANKEF1, NUDT21, HGFAC, HYCC1, PPP1R2,
LYZL4, MFAP2, DIMT1, CCDC126, CALCRL, SLC45A2, GNRH1, DGLUCY, ARPC2, WBP2NL, REEP3, SELENOO, RFPL4B, LRRC14B, CNTLN, LFNG, CRAT, VTI1A, ABCC8, RAD51C, ACSS1, ZNF837, CPNE2, COLEC12, POLE2,
BRAF, ABCA6, JOSD2, ACAP1, KCNN1, WDR33, GTF2H2, BLMH, STX6, LRRC47, NHP2, CYP20A1, SERPINA3, GLDN, TNFRSF21, NXPE3, SSMEM1, PAF1, LIMK1, METTL8, SLC61A1, VSIG8, HUS1B, OFD1, SPCS3,
HDAC10, FAM161B, CALB1, SYT10, PLD5, TRAPPC1, PALMD, HBM, SFI1, FAM81A, ENGASE, SP9, COL4A3, ARFGEF2, TGM4, SNORC, PSEN1, IP6K1, HCN1, KRTAP1-5, SYCE1L, MAP2K2, IDH2, CENPA, FAM217A,
TRMT6, SDK2, TTN, RPP40, NREP, MTBP, USP44, GHR, IGLV1-44, KDM4F, CETP, PDZD11, OR4D11, RNF175, HIVEP3, ZNF232, SAMD11, ZNF234, INTS3, RBM8A, AKR1B10, SNX11, FEZ2, NRXN3, SLC9B2,
MPZL2, IMPA1, FTH1, CHN2, RUNDC3B, MTMR4, NUP37, SIRT2, EWSR1, RNF150, FIBIN, FANCA, ZNF17, CLCF1, DNPH1, NARF, KCNC4, ATP11A, MOB3B, CCM2, TMEM98, RRAGD, INSM1, TXLNG, UFSP1,
UBTD1, EOGT, ART4, SNX7, PLA2G4B, SORL1, MB21D2, ADAMTS16, SCN3B, ZNF430, TFB2M, EVI2A, TRAJ49, GRAMD2B, CFAP210, ALKAL2, LCE1C, SLC68A1, HES1, ZBTB4, OR8D4, STC2, ZNF713, ERG, PPP2R5B,
PRLHR, NRDE2, SULT1C2, FNBP1L, PYCR3, TMEM97, ERAS, HMG20A, POLDIP3, SDAD1, FAM162B, DTD1, CYLC1, GALNT4, KCNH4, FAM182B, KL, MRPS18B, CLSTN2, WWP2, LOC102724594, KRTAP10-8, TIMP3, SIRPB1, ELOA2,
PPP4R3B, UPF1, MIP, RDH8, OR52N1, RBM26, C1orf174, FAF2, FXYD1, SELENOS, UGGT2, AJM1, HAAO, MISO1, OR52B4, LNPK, LRRC26, PLCG1, TBC1D2, TFE3, ANKS1B, SLC25A32, AHNAK, TEX9, TRPM5,
PCGF1, EXD3, OSCP1, NBPF14, GABRR2, PSMD14, NXPE1, REL, ASPSCR1, MNS1, SETX, NCALD, SOHLH2, C15orf40, SIGLEC7, FBXW2, CHAC2, ZC2HC1C, VASP, SLC25A22, EXOC3, MAST3, EIF3M, LCE2A, ALDH1L1,
HSPB9, CHLSN, NUDT17, AURKAIP1, SLC16A8, SLC6A3, CHCHD7, GALNTL5, COPS9, SLC9A7, BCO1, OTOGL, MYO16, SMIM28, PPIL1, IGLV6-57, PGRMC1, ETFA, C14orf93, PIGR, CLDN12, CNTNAP3C, SAXO6, ATM, PLEC,
SCNN1A, EDF1, SAP30L, CNOT6L, PODNL1, GRAMD1A, LSMEM1, SALL2, IRS2, VWDE, ZNF92, DPPA5, SAMD12, HIBADH, FITM2, MINDY3, RASA3, LAPTM5, CBLN3, KRT5, LTF, DYSF, LZTS3, ITGB1, NCSTN,
ZFP91-CNTF, CDC25A, SETBP1, CCDC85C, STX1A, CCL17, RFFL, GREB1L, SPRED2, PHYHIP, CRCT1, CRABP2, ZFP91, DNAJA4, GSR, PIGG, PURB, IGKJ5, PMPCA, MYMX, LRP2, SPACA6, C1QL3, NAPG, LAIR2,
SLC41A2, SRSF8, NT5E, PTMA, NUP35, HK3, PRIM2, SPIB, FGD6, NMI, CIMAP1D, TNFRSF10A, MEF2C, ZBTB20, CASZ1, LRIT1, PRNT, WDR26, MDH2, CLMB, TNS3, CHMP4B, GALNT12, TCOF1, CBFA2T2,
CSTA, TCP11, SERPINA7, VAX1, SETDB1, GDAP2, MAN1A1, AGO3, VPS11, GTF2E1, NAA40, SLC30A9, HERPUD2, KCNH7, SHROOM2, METAP2, PRMT3, C2CD4D, FBXO17, PACRGL, NCMAP, PTAR1, CCL23, NOPCHAP1, CECR2,
FOXO1, IGHE, SUSD4, CLUL1, SMG5, SMG8, KDM4D, TRBV5-7, HEATR3, AIPL1, ZNF438, EML1, PLAGL1, ZBTB21, HNRNPA1, TAF15, RASAL2, EMP1, RAET1G, GAD1, TUFT1, HTR1D, PPP1R3A, CCDC170, TSPAN18,
SLC39A2, SPPL2B, CCDC140, NSUN2, F2RL2, H3-3A, MROH2A, NMRAL1, NCKAP1L, FUT9, RBKS, COG3, CNNM3, TMEM235, CBR1, PCDH1, NRG3, GZMA, TAS2R1, FXN, ZBED8, C9orf153, CLCA4, RPS6KB2, TBC1D19,
STK32C, ANKRD63, SERINC5, IP6K3, TMBIM4, CELF1, ABCF3, PLAT, APRT, GLA, GIMAP6, C2CD4B, DLG5, GATAD1, NFYC, PDXDC1, C6orf163, CARD19, OGFOD2, RPRD2, IL4I1, IL33, CDC42BPG, PAPOLA, STK16,
TMEM117, COX6B1, DYRK1B, LRRK1, TSPAN13, MTNAP1, ARHGAP8, TOB1, TMEM272, CPED1, ZNF276, SPAG17, ZMAT4, LRRN2, IRX1, NENF, GLDC, ETV1, NOP9, HSPA4, DMKN, PARP11, RAD50, CDH12, CCDC166,
CCT5, TRIOBP, KCNK9, SNRPB2, STOML1, PPP5D1P, MCM3AP, COL6A2, TRAV41, ELAVL4, ADAM11, ADAMTS17, POGK, SYNGR1, ARL11, TCIM, CLEC7A, PXDN, SHOC1, THEM4, RAD51AP1, MAIP1, POLN, SPIN1, ZNF518B,
MAPK8IP1, SIRT3, UBXN11, PCDHA9, UBR2, RNF212, PTGES3, REPS1, INTS12, SLC39A13, ZNF672, H2AZ1, EPHA2, RRAS, WNT9A, GPR27, MACROD1, PLCB2, PLAC8, NHSL3, ZNF492, LHB, PPP1CB, CAPN14, SAA2-SAA4,
MROH8, MBNL1, MAPRE3, ACOX2, EMC9, SRP9, ZNF133, LTA4H, ZMIZ2, PPP2R3B, PPP6R3, PHF20, FGF12, NOX1, GPX4, CLN6, OGDHL, MXRA8, TRAJ6, SH3PXD2A, CLCN3, OPRM1, ATP5IF1, PDS5B, PACS1,
CREG2, RFLNB, B9D1, DLG4, PHF8, PPP3CA, CARTPT, FZD9, IL36A, ICE2, CREB1, TSHZ2, FAM184A, KCNV1, CABIN1, TP53INP1, CD24, ARHGDIG, NUP214, GLE1, ANXA5, FARP1, CDHR2, RNF4, ATOX1,
GJC3, GRK6, MC3R, PRKAR1B, SIKE1, LCTL, GLRX3, TP73, IRGQ, DHX30, SEC24B, ZNF432, NIPAL1, NUP155, CAMSAP3, ZNF16, POLR3G, PEF1, LRRC20, DLEU1, DUOXA1, DNAH1, ANLN, ATG4A, PGS1,
TSSK4, ARCN1, CNBD1, PACC1, CPAMD8, ANKDD1A, HDAC5, POP5, LMOD3, RASL11B, NF1, AMY2B, ATRX, TRAJ41, KDM4C, ANXA7, PSPH, CD86, RSPH1, CASP2, PCOLCE, POMGNT1, FOXQ1, KCNQ2, FREM1,
ZNF653, ZNF808, IGLV4-3, WASHC4, SLC16A5, UBB, POLR3H, CCDC51, HCAR2, DEGS1, NR5A2, HEXIM2, TGFB1, SEC14L1, CARMIL3, ABCA13, TMEM50A, COL25A1, PSG11, PRR13, AARSD1, ZHX2, NSMCE3, NCDN, YOD1,
URGCP, DERL1, SFXN2, PKDCC, AFF1, TOE1, FRMPD3, UBXN2A, DDX39A, KDM1A, ATF2, ZNF385D, NBL1, ZNF326, KLRC2, ARHGEF1, SLIRP-OT1, SUN2, CELA2A, TRIP6, GRK2, PAX8, SNRNP40, MINDY1, GPR3,
PEX10, ZNF319, RAB11FIP4, TRIM54, NEUROD1, TCF15, ZNF800, IFI27L1, G0S2, LRP4, LETM2, GGA3, FKBP5, GPR84, BMP5, TUBE1, TMEM65, CYP4B1, CD300H, UBL7, CHRNE, RTRAF, TRMT61A, IRX5, RCOR1,
FUT4, KCNQ1, DHX36, DENND5B, SLC35G1, PTPRC, HSPA5, HEY1, PPP1R2C, ARHGAP33, PDHB, AOC1, CHRNB3, POLR2L, CTNNA2, POLR2F, NFE2L2, RLF, SLC9A1, SCRIB, ANGEL1, RAD52, C1GALT1C1L, CAMLG, DAAM2,
SLURP1, CCT7, CFH, RNF128, FIG4, PHF14, ELOA3DP, IMPACT, TEKTIP1, IFNW1, DDX52, ZNF256, NUCKS1, PITPNM3, FLNB, DIS3, SRRM4, ASB6, LY6G6D, ALKBH8, PRR34, CADM4, PBX2, ZNF124, ERICH6,
IGFN1, TMEM179B, ODR4, CDH3, SELENOT, BRK1, ITPKB, SPNS2, ITIH3, SCARA3, ADAM18, ASB5, CA5A, DACH1, TPRKB, EMC1, PPM1D, TMPRSS12, THUMPD1, FOXL1, SPACA4, PPP1R1A, ARFGAP2, ZBTB7B, PACSIN1,
TLN2, TMTC4, ZC3H7B, ZNF83, SNAPC3, LIMD2, POLR2H, ZNF583, AKT1S1, AMHR2, PLEKHA4, XPNPEP3, NAALADL2, METTL22, FGFR3, HINFP, B3GNT3, DAO, MBL2, ZBTB25, GADD45G, BTLA, NRXN1, RAB1B, RNF25,
CST5, PDZD4, CTNNBL1, STXBP5L, ZNRF3, RHOBTB1, DGKI, BCL2, RNF115, TBX10, VAMP3, ATP2C1, INS, C8orf89, IGLV2-33, KEL, B4GALT7, APBB2, ADPRM, MANF, NBN, CFAP141, SEL1L3, PANK3, PLS3,
EDNRA, SSR1, THOC1, BBLN, ATPSCKMT, COX7B, HHATL, RIOK2, PARP16, RAI1, NDE1, MYL11, EFCAB9, MED28, ABHD16A, COA3, KLF1, FMO4, ESYT2, CHPT1, OBP2B, TRRAP, CHCHD10, PCDHGA10, DSCAM,
HEMGN, ABCB5, NSFL1C, SNX10, CHRNB2, MSMP, TSEN2, NECAB1, KIF15, PLEKHG6, TM2D2, ABHD2, CCDC186, PSMB5, CLECL1, CALCOCO1, ZNF787, LNX1, FADS1, ZDHHC11, DENND2D, UBE3A, RUFY3, PSME2, KLF4,
EDN3, NEK3, ALG13, INTS7, MCM7, COX11, MAGEF1, ZNF687, COL8A2, FEV, NGRN, RSL24D1, GNA13, CHN1, AVPR1A, ASIC2, SYS1, PRDM6, RAD51B, MICOS10-NBL1, CPE, EPHB1, SLC4A4, ANKLE2, GTF2IRD1,
C10orf67, GBP3, SLC35F4, TBCEL, RAP2B, REXO4, SIRPG, PCCA, C9orf50, KANK4, COX14, ALDH1A2, GTPBP10, CSNK1G1, FNDC5, MAGEA3, AGR2, NUDT10, FAM174C, RIGI, CSNK2A2, EIF6, SCYGR5, MGAT4D, GDPD1,
DBR1, CD151, DIRAS1, TMEM37, ZNF816, PEBP1, LCE2D, RBM15B, RAB2B, UNKL, PLA2G12B, ZMPSTE24, FOXP2, EFHB, RUVBL1, CIMIP1, SDR39U1, GABARAP, MOB1A, FBF1, FOXJ3, UBE4A, CREB5, MANSC4, HMGB2,
WLS, UPP2, HLA-DOA, TMEM203, LRRC58, DYRK3, BCDIN3D, PIAS2, CWH43, DOCK10, PANK4, CNTN6, CLEC2L, CANX, SUMO1, IDI2, PKD1, FAM124A, STARD13, PRAF2, EIF3E, DNM3, ZSCAN26, DIP2C, TRAJ24,
ART5, METTL25B, CRHR1, UPRT, MAPK10, FBLL1, MPHOSPH6, TFDP2, TMEM225B, UBXN2B, COL4A6, HRAS, OLFML2A, KIAA1671, RNF141, XPO1, VGLL4, TRIM33, WNT16, PRMT6, TMEM39B, FMN1, MEA1, CCL1, REELD1,
C11orf96, GRIN3B, MRGBP, COX17, CNR2, MIOX, SLC35A1, SLC6A18, CCDC18, MATR3, TYROBP, MCF2L, GPAT3, STARD5, TENT5D, SFRP1, ECI2, ARHGAP20, SMAD7, TRMT1L, SMAD6, WNT9B, PCDHGA4, FBLN2, OVCA2,
IGHV7-81, MTDH, ZNF354C, TNRC18, PURA, EIF2B1, SMCO4, AGPAT1, POLR3K, BTG1, PRKACB, PCSK1, VAV3, HADH, DEFB124, DPY19L3, TMC6, ABCC10, PTGES3L, OR1J2, IFITM2, COL21A1, HNRNPM, ZNF700, ZNF610,
CBLN4, PTGR3, TAOK3, CEP44, BICC1, TTC33, MYO1G, FYN, SPATA4, IFNAR1, SMIM5, MRPS6, ATP2C2, HSDL2, NSL1, SLC22A5, ICE1, EIF2AK2, STX8, PPIC, ISLR2, PARP8, COMMD9, PRDM14, ABCA3,
PITPNM1, ACBD6, C6orf141, SOST, ZDHHC2, KAT8, GPR137, ZNF671, ZNF235, WBP4, INPP5E, LMTK2, KSR1, TMEM233, GJA8, TRIM31, RPL32, LDAH, CDC7, UBE2R2, TP53I11, AK7, CEP120, ARSD, DERPC,
SMG7, IGLJ7, SIGLEC6, TMEM116, FAM156A, ZNF616, SHISA3, ALDH7A1, SLC71A1, PLEKHO1, UACA, AKR1C1, FSTL5, CHMP3, TRGV9, RABGGTB, IL3RA, KIF27, SAMSN1, H2BC17, FAM133A, DNAJC14, FMO5, KCNK17, NSMCE2,
ZAN, CELF5, EIF4G2, CELSR1, NANP, SAPCD1, SPATA31E1, SSC4D, EDEM2, TMEM156, DDAH1, TPD52, R3HDM2, PRMT7, LRCH3, PAGR1, RCVRN, MAP3K14, ZNF267, ITPR3, PLGRKT, LRIF1, ACOT13, CDK2AP1, C9orf40,
TNNT2, DNAH11, ARHGEF15, ZNF652, DNAJC8, MYO18A, RIMS2, TTLL12, GYG1, BTBD17, NTMT1, ACD, RGS5, LRRC41, CALR, PAPPA2, POC1B-GALNT4, AMFR, KLHL42, GTPBP8, RGL2, CYP27C1, CRIPAK, PON1, CD83,
SP100, NCAPH, HYKK, SEPTIN11, ADAD2, APOD, RIPK1, CLTCL1, HVCN1, GLUD1, RPL8, E2F4, KLF15, ACTN2, WDR83, UCN3, RAB29, PKD2L1, SSC5D, FBXL7, UPK3A, CRLF1, AGFG1, AVL9, LY75,
SLC48A1, SKIC2, TXNIP, TMEM132C, MS4A3, CAV1, MBD1, SDE2, AMTN, MTMR1, RND2, KRT2, CRYL1, WASHC2A, SMAD9, ARMCX3, BBOF1, GATAD2B, ANKRD11, IZUMO1R, ASGR1, STRADA, HS3ST4, MAPK1, MRPL58,
ZGLP1, CERS4, CENATAC, NCAPD2, NPY5R, MATCAP1, ZFP41, ING1, SWI5, PTPN4, PPP1R3B, LIAT1, NPPC, SLC25A37, SPR, METAP1, ARHGAP11B, KRT79, GLT1D1, LTB4R2, GPRASP3, ASL, TAS1R2, NICOL1, CELF6,
IQCK, MAPKAPK5, ELSPBP1, SLC35G6, EFHD1, SEPSECS, STAC2, VSTM2A, PRKN, SKP2, RNF207, FGD4, C11orf91, EEF1AKMT4, NEURL3, LYRM9, POLD2, XYLT1, TNRC6B, ROCK2, TMEM200A, EIF3D, MCRIP2, LDHA, EXOC2,
GCDH, UCN2, IVL, OLIG1, PPP1R14A, GUCY2C, CHRNA10, PARP6, SYTL1, HELQ, SARS1, FERMT3, DNAJC7, SLC31A2, KPNB1, HTR3A, BCKDHA, CROCC, GADD45A, CPEB4, IQSEC3, ZNF33B, ARHGAP27, GADD45GIP1, ZNF557,
RBM4B, ZFP82, MYEOV, C3orf80, ADAM8, POLR2I, SHISAL2B, UNC5CL, JOSD1, MKKS, EZR, PRKACA, CERCAM, ZBTB5, NUCLEOLIN, S100P, IGLV3-12, RALBP1, EI24, FOXK2, NKX2-1, GRM7, FANCG, CACNA1B, PLOD1,
XPO5, TYW3, ENPP6, TMED10, CYB5D2, TMBIM6, MRPS35, OLAH, GRIN2A, IGLV1-50, DAP, IFI27L2, PRRX1, OGT, ITSN1, TMEM212, SLC30A4, CD28, LHFPL5, CORO1C, NAMPT, C11orf65, NHLRC3, NOG, PRKCI,
CD9, IL27, SUCO, SIDT2, DEPP1, GSDME, MED4, RAB3IL1, BTN3A2, FAM174B, SERPING1, SART1, TPBG, PDE8A, KIF12, TTC5, KCNA7, MLPH, IL17RD, AGTR1, ZCCHC7, TMEM45B, DGAT2, ELAC2, FGF22,
SKA1, KDM6B, NMUR1, CLVS1, TINCR, SLC66A3, ASF1A, ELOVL1, ITPRIPL2, SPMIP4, SLC39A1, ZNF646, GABRE, H2AC20, PDCD6, STXBP1, GSKIP, SEC11A, NPTN, SYNGR4, HNRNPA0, RRAS2, COL16A1, LGALS13, RSPO4,
KIFC3, PCSK5, PPT2, PLSCR2, MIDN, PLIN5, PYURF, TAFA4, GNGT2, C17orf107, GGCX, MYBPH, FGF2, ARHGEF25, COPB1, CRLF3, PLCL1, CD47, ZNF732, DPP9, ASCL1, TNFAIP8, IL4R, SLC35B1, YBX1,
MNDA, AIP, TUBB4A, GRHL3, MAPK9, COL8A1, RASSF10, ANKRD13D, COG6, NAA11, DDRGK1, ACBD5, SNCA, MIA, IVNS1ABP, BTBD8, DCBLD2, BCCIP, ZNF589, OTOP2, MARCOL, SRCIN1, C9orf85, NIPAL3, ZFX,
ZBED6, PCDHGB5, LTO1, SLC44A3, ZC3H13, LGALS4, TXK, DNAH7, DHTKD1, TTLL13, ZNF169, H1-10, TMEM68, COG2, RAC2, DPF2, UCK1, AKIRIN1, PLPBP, CALN1, NMNAT2, MYH6, NOMO3, DRD5, TMEM185B,
BRWD3, OR10K1, RAP1B, IQGAP2, LIAS, PDCL2, KCNH2, HPGD, ZBED10P, ZFYVE27, ZNF195, SYT4, GORAB, TLR9, FDX1, SAXO1, PDE1A, PPM1H, NEK8, HAO2, SLC18A2, SEPTIN9, CASP7, ZBTB32, DERL2,
SLC15A2, SLC66A2, PABPC3, TCP10L, RASA4B, ONECUT2, LGI4, CCNH, ACY3, CRIP3, CACNA1I, MMRN1, MBOAT7, CACNG5, HSD17B8, CYB5R3, ZNF513, UBR7, RSRC1, ARF6, SBK3, STARD10, GSE1, ZC3H4, CDK6,
TFCP2L1, CABLES1, VWA5A, CPOX, PIGX, WNT4, KLK9, TRUB2, SRM, TBL3, VKORC1, CITED1, RPS3A, KICS2, ZNF888, ASDURF, CNBP, CLYBL, ANAPC5, CYP17A1, UBIAD1, EVI5, PRDM8, ANKRD6, ERV3-1,
PNRC1, TPRX1, THAP3, C9, CCSER1, ZNF558, STAP1, NPM2, SLC20A2, EFCAB13, GRAMD1C, CPLANE1, PAPOLG, C1D, CPB2, MEIKIN, ZNF366, FNIP1, LETM1, KRT14, CD69, COLEC11, IGHJ4, TBC1D31, TBC1D10C,
GBP5, CDK14, DDX19B, TOPORS, CFAP20DC, TERB1, TRGV3, EFCAB5, LONRF3, CXCL8, CLIP1, CTSV, ZNF487, KRT17, WDR5B, NMD3, BCAR3, MAT2B, AFG2B, GJA3, C10orf53, TLCD3B, OR13C8, KCTD6, HSD11B1,
SLC25A38, CYTIP, CDC25B, LYPD3, ZNF738, GATB, CCS, NUFIP1, PGAP1, PUM1, ECHS1, FAT2, MED21, UBASH3B, GATM, MARK4, PIK3R2, RHEBL1, FUCA1, PFN2, CCDC196, NOS1AP, SLAMF6, TMC7, NEK11,
CPLX3, ARHGAP11A, GNS, FBXL14, NCF4
